Relations of Homo sapiens LTBP3 in curated interaction databases, through Pathway Commons

LTBP3 interacts with APEX1 (BioGRID) [PMID 28986522]; CACNA1A (IntAct/BioGRID) [PMID 21078624]; CCNG1 (BioGRID) [PMID 21988832]; CUL3 (BioGRID) [PMID 35563538]; DNAJC10 (IntAct/BioGRID) [PMID 28514442]; DYRK1A (IntAct) [PMID 35914814]; EFEMP1 (BioGRID) [PMID 33961781]; EPHA7 (BioGRID) [PMID 33961781]; FBXO6 (BioGRID) [PMID 22268729]; GORASP2 (BioGRID) [PMID 21988832]; HBEGF (HPRD) [PMID 11846885]; HOXA1 (IntAct/BioGRID) [PMID 21653829]; IL12RB1 (BioGRID) [PMID 33961781]; ITGB5 (HPRD) [PMID 12358597]; MBD1 (IntAct/BioGRID) [PMID 21653829]; NUFIP2 (IntAct/BioGRID) [PMID 21653829]; PELI2 (BioGRID) [PMID 21988832]; PIK3R2 (BioGRID) [PMID 21988832]; PRG2 (BioGRID) [PMID 33961781]; PRPF40A (BIND/IntAct/BioGRID/HPRD) [PMID 15231748]; RAC1 (BioGRID) [PMID 21988832]; SHANK3 (IntAct/BioGRID) [PMID 21653829]; TGFB1 (BioGRID/HPRD) [PMID 12062452, 33961781]; TGFB2 (HPRD) [PMID 12062452]; TGFB3 (HPRD) [PMID 12062452].
LTBP3 interacts with TGOLN2 (BioGRID) [PMID 35696571]; TOP3B (BioGRID) [PMID 35748872]; WNT10A (BioGRID) [PMID 33961781].